Transcription factor: LYL1 (LYL1 basic helix-loop-helix family member)
Species: Homo sapiens
Database: ChEA3 tissue library, urinary
Content: genes co-expressed with the factor in samples of this tissue

Co-expressed genes (300):
PTCRA, CD79B, GRAP, IGLL1, SNCA, HBM, ALAS2, HBZ, PHOSPHO1, VPREB1, HBBP1, MYL4, CD7, EPB42, DNTT, AHSP, GIMAP1-GIMAP5, TMCC2, S1PR4, KIR3DS1, NFE2, HBA1, KIR2DL3, HBB, RASAL3,
TRBV21-1, RAG2, HBE1, TCL1A, RAG1, GYPC, KLF1, MFNG, IFIT1B, HBG1, RHAG, TRDV2, C11orf21, ICAM2, TRAV2, NRROS, TSPAN32, ZAP70, GATA1, TRAV1-1, RHCE, CEACAM21, CLEC14A, RBM38, TRGV9,
SPTA1, S1PR1, ICOS, ECSCR, CORO1A, HBA2, SH2B3, ROBO4, FAM43A, TRBV18, CCR7, CDH5, SIPA1, TRAV3, CSH1, KIR2DS5, TAL1, PREX1, FAM78A, DIPK2B, TRAV13-1, HEMGN, TNFSF18, TAMALIN, MYCT1,
FLI1, ACVRL1, SH2D3C, PLD4, PLXND1, RASIP1, GYPB, VPREB3, TRBV6-5, ADGRL4, IGLV3-6, TBC1D10C, EGFL7, CDKN2D, HBG2, HHEX, TRBV4-2, R3HDM4, PECAM1, ITGA5, PRR29, GIMAP6, ENG, KDR, FERMT3,
FAM124B, TRBV9, ESAM, RGCC, AOX2P, TRAV21, TIE1, PEAR1, CD5, SHE, EDN1, ARHGAP45, SEPTIN1, MARCHF2, GRK5, GIMAP8, ESM1, CSGALNACT1, EXOC3L1, BCL6B, PRSS57, TRAV8-6, APLN, FES, ATP2A3,
HYAL2, ZNF736P8Y, GNG11, ANKRD1, PGF, HSPG2, LIMD2, DYSF, MCAM, DLL4, TRBV7-4, HBQ1, RGS3, RUBCNL, PDE6G, ADORA2A, MAP4K2, PPP1R16B, HHIP, TRAV10, CD93, SEC14L1, F2R, RTP5, FGF16,
ABI3, GYPA, RASGRP2, LCN6, CTD-3214H19.16, TRAV15, CLDN5, GNGT2, TRIM58, MIMS2, AC104389.1, TNFRSF10C, ECE1, PCDH12, KIR2DL1, PTPRCAP, RUNDC3A, RHOJ, RASA3, VAMP5, ARHGEF15, TRBV2, AFAP1L1, GIMAP4, TNFRSF4,
TRBV24-1, CAVIN3, CCDC188, CD79A, BMP6, SLC20A1P1, IL21R, GNAI2, PRG2, DTX1, CLEC1A, ADAMTS18, LYVE1, CCN2, ICAM3, SEMA6B, BLACE, ARHGEF1, GIMAP1, TRAV41, SRPX, CCR12P, AC008984.6, N4BP3, AC073621.2,
RGS4, STAB1, TMEM88, PTX3, CAV1, TRAV17, GPR132, CD19, TXNDC5, KCNK17, TIPE1, ARHGDIB, CD34, CDK17, CAPN11, GRAPL, GZMB, LRRC70, TSPAN18, TRBV29-1, PDE2A, LUZP6, CYTH1, OR10Z1, RCSD1,
ANGPT2, OR2W3, FKBP1A, RP11-216L13.16, TRBV19, TRBV5-1, DCAF12, TRPV2, ARHGAP9, RASSF2, LAPTM5, ARHGAP31, TMEM255B, PARVB, FKBP8, TRBV5-6, THBS1, ANK1, TRBV23-1, TSPAN11, TRAV26-1, PLEKHO2, TMIGD2, PARVG, KEL,
BST1, SH3TC1, FGD5, GZMM, TRH, AC255361.1, KIR2DS4, CYTL1, NOTCH4, TMC8, RPS6KA2, SOX7, PPM1F, GIMAP7, ITPRIP, LTBP2, TSPO2, OR10AH1P, SLC4A1, FURIN, RP11-693N9.2, PALMD, CAVIN2, IL3RA, MYLK2,
KIR2DS1, CSH2, GPA33, JAK3, PIGY, MSMP, PKIG, IRF4, RP11-432I13.5, NUAK1, SELPLG, GASK1B, CNRIP1, CALCRL, RAD23BP3, ANKRD30BP3, RFTN1, HECW2, STEAP1B, TNFRSF1B, TRIML1, KYNUP2, TRBV7-3, GH1, PCDHGA12
